Dilated Endolymphatic Duct MP:0006012
Mus musculus, Enrichr library MGI Mammalian Phenotype Level 4 2024

Set type: genes associated with a phenotype
Resource: http://www.informatics.jax.org/

Genes (12):
Atp6v0a4, Atp6v1b1, Cachd1, Efnb2, Foxi1, Tbx1, Lmx1a, Pax2, Pou3f4, Six1, Slc26a4, Zeb1
